GO term: regulation of G2/M transition of mitotic cell cycle
Species: Xenopus tropicalis
Database: Gene Ontology annotations
Description: Any signaling pathway that modulates the activity of a cell cycle cyclin-dependent protein kinase to modulate the switch from G2 phase to M phase of the mitotic cell cycle.
Identifier: GO:0010389
Synonyms: regulation of mitotic entry
Parent terms: is a regulation of mitotic cell cycle phase transition; is a regulation of cell cycle G2/M phase transition
Regulates: regulates G2/M transition of mitotic cell cycle
Child terms with annotated genes: positive regulation of G2/M transition of mitotic cell cycle (4); negative regulation of G2/M transition of mitotic cell cycle (30)
Aspect: biological process
Evidence codes: IBA biological aspect of ancestor

Genes annotated directly (1):
- cenpf (centromere protein F): involved in, IBA

Further genes annotated to more specific terms (34):
cdc25b stk35l aurkb gpr132 babam1 chfr cdc25c pkmyt1 mre11 znf830 cdc25a donson brcc3 aven miip cdk1 plk1 nbn babam2 abraxas1 orc1 brca1 topbp1 nabp2 hus1
rad17 XB5832479 ticrr dtl zfyve19 cdc6 wee1 uimc1 clspn
